TG(18:1(9Z)/20:2n6/22:1(13Z))
Homo sapiens, Harmonizome dataset HMDB Metabolites of Enzymes

Link: http://www.hmdb.ca/metabolites/HMDB50044
Set type: metabolite
Association: protein-metabolite associations by manual literature curation
Measurement: association by literature curation

Genes (34):
- APOA1 (apolipoprotein A1)
- APOA4 (apolipoprotein A4)
- APOA5 (apolipoprotein A5)
- APOB (apolipoprotein B)
- APOC3 (apolipoprotein C3)
- APOE (apolipoprotein E)
- CD36 (CD36 molecule (CD36 blood group))
- CEL (carboxyl ester lipase)
- CES1 (carboxylesterase 1)
- CETP (cholesteryl ester transfer protein)
- CPT1A (carnitine palmitoyltransferase 1A)
- CPT1B (carnitine palmitoyltransferase 1B)
- CPT2 (carnitine palmitoyltransferase 2)
- DGAT1 (diacylglycerol O-acyltransferase 1)
- DGAT2 (diacylglycerol O-acyltransferase 2)
- LIPA (lipase A, lysosomal acid type)
- LIPC (lipase C, hepatic type)
- LIPE (lipase E, hormone sensitive type)
- LIPF (lipase F, gastric type)
- LIPG (lipase G, endothelial type)
- LPL (lipoprotein lipase)
- MGLL (monoglyceride lipase)
- MOGAT1 (monoacylglycerol O-acyltransferase 1)
- MOGAT2 (monoacylglycerol O-acyltransferase 2)
- MOGAT3 (monoacylglycerol O-acyltransferase 3)
- MTTP (microsomal triglyceride transfer protein)
- P4HB (prolyl 4-hydroxylase subunit beta)
- PLB1 (phospholipase B1)
- PNLIP (pancreatic lipase)
- PNLIPRP1 (pancreatic lipase related protein 1)
- PNLIPRP2 (pancreatic lipase related protein 2 (gene/pseudogene))
- PNPLA3 (patatin like domain 3, 1-acylglycerol-3-phosphate O-acyltransferase)
- PNPLA4 (patatin like domain 4, phospholipase and triacylglycerol lipase)
- SLC27A1 (solute carrier family 27 member 1)
